Organism: Rattus norvegicus
Source: Gene Ontology annotations
Aspect: biological process
Further genes annotated only to more specific terms: 350
Evidence codes: IBA biological aspect of ancestor; IDA direct assay; IEA electronic annotation; IEP expression pattern; IMP mutant phenotype; ISO sequence orthology; ISS sequence or structural similarity

Genes annotated directly (35):
- Spink1 (serine peptidase inhibitor, Kazal type 1): involved in, IEP PMID:1379547
- Fzd2 (frizzled class receptor 2): involved in, IEP PMID:1334084
- Map1b (microtubule-associated protein 1B): involved in, IEP PMID:9473667
- Akap1 (A-kinase anchoring protein 1): involved in, IEP PMID:9722570
- Max (MYC associated transcriptional regulator X): involved in, IEP PMID:10446908
- Men1 (menin 1): involved in, IEP PMID:21239441
- Gper1 (G protein-coupled estrogen receptor 1): involved in, ISS; ISO
- Mas1 (MAS1 proto-oncogene, G protein-coupled receptor): involved in, IEP PMID:19793108
- Por (cytochrome p450 oxidoreductase): involved in, IEP PMID:19077323
- Il18 (interleukin 18): involved in, IMP PMID:12490070
- Fzd1 (frizzled class receptor 1): involved in, IEP PMID:1334084; IEP PMID:15962290
- Mtus1 (microtubule associated scaffold protein 1): involved in, IEP PMID:15539617
- Mmp1 (matrix metallopeptidase 1): involved in, IEP PMID:20564215
- Rangap1 (RAN GTPase activating protein 1): involved in, IDA PMID:22811487
- Plcb1 (phospholipase C beta 1): involved in, IEA
- Wnt1 (Wnt family member 1): involved in, IEP PMID:17400807
- Xbp1 (X-box binding protein 1): involved in, ISS; ISO
- Pnmt (phenylethanolamine-N-methyltransferase): involved in, IEP PMID:16926281
- Csk (C-terminal Src kinase): involved in, IDA PMID:17071733
- Irf1 (interferon regulatory factor 1): involved in, IDA PMID:11022129
- Met (MET proto-oncogene, receptor tyrosine kinase): involved in, IEP PMID:17035232
- Col2a1 (collagen type II alpha 1 chain): involved in, IEP PMID:11120880
- Nkx6-1 (NK6 homeobox 1): involved in, IEP PMID:20304194
- Gria1 (glutamate ionotropic receptor AMPA type subunit 1): involved in, IEP PMID:20237279
- Src (SRC proto-oncogene, non-receptor tyrosine kinase): involved in, ISO
- Fyn (FYN proto-oncogene, Src family tyrosine kinase): involved in, IEP PMID:9460655
- Cyp21a1 (cytochrome P450, family 21, subfamily a, polypeptide 1): involved in, IEP PMID:7588239
- Cav1 (caveolin 1): involved in, ISO
- Cyp11b1 (cytochrome P450, family 11, subfamily b, polypeptide 1): involved in, IBA
- Cyp11b2 (cytochrome P450, family 11, subfamily b, polypeptide 2): involved in, IEP PMID:20685870; IBA
- Mdm2 (MDM2 proto-oncogene): involved in, IEP PMID:19850968
- Cyp11a1 (cytochrome P450, family 11, subfamily a, polypeptide 1): involved in, IEP PMID:19416745; IBA
- Edn1 (endothelin 1): involved in, IEP PMID:18094363
- Zfp36l1 (zinc finger protein 36, C3H type-like 1): involved in, ISS; ISO
- Nap1l1 (nucleosome assembly protein 1-like 1): involved in, IEP PMID:9931510

GO term: cellular response to peptide hormone stimulus
Any process that results in a change in state or activity of a cell (in terms of movement, secretion, enzyme production, gene expression, etc.) as a result of a peptide hormone stimulus. A peptide hormone is any of a class of peptides that are secreted into the blood stream and have endocrine functions in living animals.
Identifier: GO:0071375
Synonyms: cellular response to polypeptide hormone stimulus
Parent terms: is a cellular response to hormone stimulus; is a response to peptide hormone; is a cellular response to nitrogen compound; is a cellular response to oxygen-containing compound
Child terms with annotated genes: cellular response to insulin stimulus (212); cellular response to luteinizing hormone stimulus (10); cellular response to corticotropin-releasing hormone stimulus (5); cellular response to glucagon stimulus (17); cellular response to growth hormone stimulus (25); cellular response to gonadotropin-releasing hormone (8); cellular response to vasopressin (7); cellular response to angiotensin (59); cellular response to thyrotropin-releasing hormone (3); cellular response to insulin-like growth factor stimulus (19); cellular response to prolactin (9); cellular response to endothelin (25); cellular response to gastrin (1)
